Organism: Homo sapiens
Source: Enrichr library DisGeNET
Set type: genes associated with a disease
Resource: https://www.disgenet.org

Genes (42):
EP300, ACTB, MED12, MAN1B1, AP4S1, ATR, BLM, APC2, CUL4B, RNU4ATAC, POC1A, RLIM, PLAGL1, KAT6B, USP9X, CENPE, CEP120, ASPH, NBN, NSUN2, UNC80, PEX3, HYMAI, TAF6, NHS,
ZNF592, MBD5, ACTG1, EIF4A3, NONO, RBBP8, CTSK, WDR73, LMBR1, PCNT, TTI2, PEX19, EMG1, SRCAP, NIN, PSMB8, EXTL3

Set: Hyperplasia of nose
